# phosphatidylcholine binding

Organism: Homo sapiens
Source: miEAA, miRPathDB GO Molecular function mature

microRNAs (1):
hsa-miR-125b-5p
